Organism: Rattus norvegicus
Source: Rat Genome Database disease ontology annotations
Evidence codes: ISO sequence orthology

Genes annotated directly (16):
- Afg3l2 (AFG3 like matrix AAA peptidase subunit 2): ISO from ClinVar PMID:20725928
- Atp1a2 (ATPase Na+/K+ transporting subunit alpha 2): ISO from ClinVar PMID:25741868
- Atp1a3 (ATPase Na+/K+ transporting subunit alpha 3): ISO from ClinVar PMID:22842232
- Brca1 (BRCA1, DNA repair associated): ISO from ClinVar PMID:11802209
- Cacna1a (calcium voltage-gated channel subunit alpha1 A): ISO from ClinVar PMID:25741868
- Cga (glycoprotein hormones, alpha polypeptide): ISO from CTD PMID:10566621
- Cldn5 (claudin 5): ISO from ClinVar PMID:25741868
- Cpt2 (carnitine palmitoyltransferase 2): ISO from ClinVar PMID:10090476
- Dsp (desmoplakin): ISO from ClinVar PMID:21606396
- Echs1 (enoyl-CoA hydratase, short chain 1): ISO from ClinVar PMID:25741868
- Kmt2d (lysine methyltransferase 2D): ISO from ClinVar PMID:28492532
- Myh6 (myosin heavy chain 6): ISO from ClinVar PMID:15998695
- Myo18b (myosin XVIIIb): ISO from ClinVar PMID:25741868
- Odad3 (outer dynein arm docking complex subunit 3): ISO from ClinVar PMID:25192045
- Scn2a (sodium voltage-gated channel alpha subunit 2): ISO from ClinVar PMID:25741868
- Scn5a (sodium voltage-gated channel alpha subunit 5): ISO from ClinVar PMID:11804990

Further genes annotated to more specific terms (1):
- Tbk1 (TANK-binding kinase 1)

Disease: hemiplegia
A central nervous system disease that is characterized by the complete paralysis of half of the body.
Identifier: DOID:10969
Synonyms: crossed hemiplegia; flaccid hemiplegia; Hemiplegias; Infantile Hemiplegia; Monoplegia; Monoplegias
Parent terms: is a central nervous system disease; is a Paralysis
Child terms with annotated genes: alternating hemiplegia of childhood (3); spastic hemiplegia (1)
